Organism: Mus musculus (genes given as human orthologs)
Source: Harmonizome dataset MPO Gene-Phenotype Associations
Set type: phenotype
Association: gene-phenotype associations from phenotyping studies of knockout mice
Measurement: association by various assays depending on phenotype

Genes (92):
- COL13A1 (collagen type XIII alpha 1 chain)
- DST (dystonin)
- DMPK (DM1 protein kinase)
- LMNA (lamin A/C)
- TTN (titin)
- MYF5 (myogenic factor 5)
- FOXN1 (forkhead box N1)
- SCN8A (sodium voltage-gated channel alpha subunit 8)
- DUSP1 (dual specificity phosphatase 1)
- SKI (SKI proto-oncogene)
- WASF1 (WASP family member 1)
- BARX2 (BARX homeobox 2)
- FZD4 (frizzled class receptor 4)
- MMP14 (matrix metallopeptidase 14)
- CAPN3 (calpain 3)
- MEOX2 (mesenchyme homeobox 2)
- RPS6KB1 (ribosomal protein S6 kinase B1)
- ALS2 (alsin Rho guanine nucleotide exchange factor ALS2)
- LARGE1 (LARGE xylosyl- and glucuronyltransferase 1)
- SOD2 (superoxide dismutase 2)
- SYPL2 (synaptophysin like 2)
- RER1 (retention in endoplasmic reticulum sorting receptor 1)
- CHRNG (cholinergic receptor nicotinic gamma subunit)
- CTH (cystathionine gamma-lyase)
- LTN1 (listerin E3 ubiquitin protein ligase 1)
- AR (androgen receptor)
- COL6A3 (collagen type VI alpha 3 chain)
- VCP (valosin containing protein)
- LAMA2 (laminin subunit alpha 2)
- CHAT (choline O-acetyltransferase)
- DOCK1 (dedicator of cytokinesis 1)
- MBNL2 (muscleblind like splicing regulator 2)
- EPG5 (ectopic P-granules 5 autophagy tethering factor)
- ITGA7 (integrin subunit alpha 7)
- SCYL1 (SCY1 like pseudokinase 1)
- RYR1 (ryanodine receptor 1)
- MTM1 (myotubularin 1)
- PPP3CA (protein phosphatase 3 catalytic subunit alpha)
- MBNL3 (muscleblind like splicing regulator 3)
- SGCG (sarcoglycan gamma)
- FKRP (fukutin related protein)
- FLNC (filamin C)
- TTPA (alpha tocopherol transfer protein)
- PIK3R1 (phosphoinositide-3-kinase regulatory subunit 1)
- DNM2 (dynamin 2)
- TRIM72 (tripartite motif containing 72)
- TCAP (titin-cap)
- LDB3 (LIM domain binding 3)
- SMN1 (survival of motor neuron 1, telomeric)
- CAV3 (caveolin 3)
- PPP3CB (protein phosphatase 3 catalytic subunit beta)
- NEB (nebulin)
- PLA2G4A (phospholipase A2 group IVA)
- CAV2 (caveolin 2)
- APP (amyloid beta precursor protein)
- CEBPB (CCAAT enhancer binding protein beta)
- PAX7 (paired box 7)
- MNX1 (motor neuron and pancreas homeobox 1)
- MYH4 (myosin heavy chain 4)
- TRIM63 (tripartite motif containing 63)
- VEGFA (vascular endothelial growth factor A)
- DYSF (dysferlin)
- MSTN (myostatin)
- IGHMBP2 (immunoglobulin mu DNA binding protein 2)
- XK (X-linked Kx blood group antigen, Kell and VPS13A binding protein)
- FBN2 (fibrillin 2)
- SCN4A (sodium voltage-gated channel alpha subunit 4)
- EP300 (EP300 lysine acetyltransferase)
- AGTPBP1 (ATP/GTP binding carboxypeptidase 1)
- LEP (leptin)
- NR1D1 (nuclear receptor subfamily 1 group D member 1)
- ACTA1 (actin alpha 1, skeletal muscle)
- TRIM55 (tripartite motif containing 55)
- TRIM32 (tripartite motif containing 32)
- AFG3L2 (AFG3 like matrix AAA peptidase subunit 2)
- SELENON (selenoprotein N)
- HSPD1 (heat shock protein family D (Hsp60) member 1)
- MAML1 (mastermind like transcriptional coactivator 1)
- PARL (presenilin associated rhomboid like)
- LAMC1 (laminin subunit gamma 1)
- MYOZ1 (myozenin 1)
- SLC18A3 (solute carrier family 18 member A3)
- SLC6A6 (solute carrier family 6 member 6)
- PLEC (plectin)
- CSRP3 (cysteine and glycine rich protein 3)
- PRKAB2 (protein kinase AMP-activated non-catalytic subunit beta 2)
- MYOZ2 (myozenin 2)
- POMGNT1 (protein O-linked mannose N-acetylglucosaminyltransferase 1 (beta 1,2-))
- HSPG2 (heparan sulfate proteoglycan 2)
- DMD (dystrophin)
- DES (desmin)
- BUB1B (BUB1 mitotic checkpoint serine/threonine kinase B)

Gene set: abnormal skeletal muscle fiber size
anomaly in the size of the large multinucleated cells that make up the skeletal muscles (Mammalian Phenotype Ontology, MP_0009398)
Link: http://www.informatics.jax.org/searches/Phat.cgi?id=MP:0009398
